Organism: Rattus norvegicus
Source: Rat Genome Database disease ontology annotations
Evidence codes: ISO sequence orthology

Genes annotated directly (1):
- Rtn2 (reticulon 2): ISO from ClinVar; ISO from OMIM

Disease: autosomal recessive distal hereditary motor neuronopathy 11
A disease characterized by onset of slowly progressive distal muscle weakness and atrophy and spasticity of the lower limbs in the first decade of life. Caused by homozygous mutation in the RTN2 gene on chromosome 19q13.
Identifier: DOID:9008910
Synonyms: distal hereditary motor neuronopathy, autosomal recessive 11, with spasticity; HMNR11
Parent terms: is a autosomal recessive distal hereditary motor neuronopathy
